microRNA set: GO0043162 ubiquitin dependent protein catabolic process via the multivesicular body sorting pathway
Species: Mus musculus
Database: miEAA, miRWalk GO mature

microRNAs (8):
- mmu-miR-24-3p
- mmu-miR-541-5p
- mmu-miR-149-5p
- mmu-miR-362-5p
- mmu-miR-7b-5p
- mmu-miR-324-3p
- mmu-miR-758-3p
- mmu-miR-9-5p
